Organism: Homo sapiens
Source: miEAA, NPInter mature

microRNAs (2):
hsa-miR-562 hsa-miR-411-3p

microRNA set: WWC3
